Gene list: sulfur amino acid transmembrane transporter activity
Species: Homo sapiens
Database: Harmonizome dataset GO Molecular Function Annotations
Description: Catalysis of the transfer of sulfur amino acids from one side of a membrane to the other. Sulphur amino acids contain sulfur in the form of cystine, methionine or their derivatives. (Gene Ontology, GO_0000099)
Link: http://amigo.geneontology.org/amigo/term/GO:0000099
Set type: molecular function
Association: gene-molecular function associations from curated gene annotations
Measurement: association by literature curation

Genes (7):
- CTNS (cystinosin, lysosomal cystine transporter)
- SLC1A1 (solute carrier family 1 member 1)
- SLC1A4 (solute carrier family 1 member 4)
- SLC38A7 (solute carrier family 38 member 7)
- SLC3A1 (solute carrier family 3 member 1)
- SLC7A11 (solute carrier family 7 member 11)
- SLC7A9 (solute carrier family 7 member 9)
